Gene list: Abnormal Hypoglossal Nerve Topology MP:0013836
Species: Mus musculus
Database: Enrichr library MGI Mammalian Phenotype Level 4 2024
Set type: genes associated with a phenotype
Resource: http://www.informatics.jax.org/

Genes (23):
- Capza2 (capping actin protein of muscle Z-line subunit alpha 2)
- Nsun2 (NOL1/NOP2/Sun domain family member 2)
- Sh3pxd2a (SH3 and PX domains 2A)
- Cirsr (corepressor of RBPJ and splicing regulator)
- Atg16l1 (autophagy related 16 like 1)
- Ssr2 (signal sequence receptor, beta)
- H13 (histocompatibility 13)
- Polb (polymerase (DNA directed), beta)
- Prrc2b (proline-rich coiled-coil 2B)
- Rpgrip1l (Rpgrip1-like)
- Flvcr2 (feline leukemia virus subgroup C cellular receptor 2)
- Slc20a2 (solute carrier family 20, member 2)
- Auts2 (autism susceptibility candidate 2)
- Zmynd11 (zinc finger, MYND domain containing 11)
- MORC2
- Brd2 (bromodomain containing 2)
- Hmgxb3 (HMG box domain containing 3)
- Actn4 (actinin alpha 4)
- Fut8 (fucosyltransferase 8)
- Setd5 (SET domain containing 5)
- Prmt7 (protein arginine N-methyltransferase 7)
- Crim1 (cysteine rich transmembrane BMP regulator 1)
- Psph (phosphoserine phosphatase)
